# BOD1

Organism: Homo sapiens
Source: Enrichr library BioPlex 2017
Set type: proteins that physically interact with the named protein or belong to its complex
Resource: http://bioplex.hms.harvard.edu/

Genes (10):
- ATG4A (autophagy related 4A cysteine peptidase)
- BOD1L2 (biorientation of chromosomes in cell division 1 like 2)
- BPGM (bisphosphoglycerate mutase)
- BTBD1 (BTB domain containing 1)
- CXXC1 (CXXC finger protein 1)
- DCP1B (decapping mRNA 1B)
- FMN2 (formin 2)
- LYPD3 (LY6/PLAUR domain containing 3)
- MSL3 (MSL complex subunit 3)
- WDR5 (WD repeat domain 5)
